GO term: U5 snRNA binding
Species: Candida albicans SC5314
Database: Gene Ontology annotations
Description: Binding to a U5 small nuclear RNA (U5 snRNA).
Identifier: GO:0030623
Parent terms: is a snRNA binding
Aspect: molecular function
Evidence codes: IBA biological aspect of ancestor

Genes annotated directly (1):
- SNU114 (U5 snRNP GTPase): enables, IBA
